ID-8
Homo sapiens, Probes & Drugs

Targets (5):
- CLK1 (CDC like kinase 1): cellular pActivity 5.76
- CLK4 (CDC like kinase 4): cellular pActivity 5.22
- DYRK1A (dual specificity tyrosine phosphorylation regulated kinase 1A): biochemical pActivity 5.95; cellular pActivity 5.27
- DYRK1B (dual specificity tyrosine phosphorylation regulated kinase 1B): cellular pActivity 5.7
- GSK3B (glycogen synthase kinase 3 beta): cellular pActivity 5.13
